Organism: Rattus norvegicus
Source: Alliance of Genome Resources disease annotations
Evidence codes: IEA electronic annotation

Associated genes (1):
- Fgl2 (fibrinogen-like 2): implicated via orthology, IEA based on Fgl2 (Mmu)

Disease: autoimmune glomerulonephritis
An autoimmune disease of urogenital tract that is located in the renal glomerulus.
Identifier: DOID:0040094
Parent terms: is a autoimmune disease of urogenital tract
